Organism: Homo sapiens
Source: miEAA, miRTarBase mature

microRNAs (7):
hsa-miR-133b, hsa-miR-193b-3p, hsa-miR-20a-5p, hsa-miR-20b-5p, hsa-miR-224-3p, hsa-miR-375-3p, hsa-miR-98-5p

microRNA set: RB1CC1
